Organism: Homo sapiens
Source: miEAA, miRPathDB GO Molecular function mature

microRNAs (3):
hsa-miR-6746-3p, hsa-miR-4310, hsa-miR-7157-5p

microRNA set: isomerase activity
